# SNU840

Organism: Homo sapiens
Source: Harmonizome dataset DepMap CRISPR Gene Dependency
Set type: cell line
Association: gene-cell line associations by sensitivity of cell line to gene knockdown
Measurement: relative cell proliferation

cell line derived from ovary (Cancer Cell Line Encyclopedia)

Genes (1296):
S100A2, GRAMD4, ASPG, EME1, METRNL, TMEM130, SNAI3, ISLR, STRA6, PIK3C2B, PPP1R13B, RPH3AL, UBASH3A, TMEM115, PVRIG, PPP2R3A, GK5, AP4M1, UCK1, RASL12, XKR4, SLC22A4, LAMA3, CMTM7, LRRCC1,
CDK18, ALOX12, TLE6, CAND2, NFIA, MMRN2, TPGS2, ELF3, MAP10, AK7, CELF4, NEDD9, MAFA, PLK2, UBASH3B, BFSP2, CYB5R2, LAPTM4B, SYNGR4, SPATA24, FANCD2OS, TRIM4, COA8, DBNDD1, GALK1,
APOC2, PTGER2, ARHGAP33, CYBA, ATOH7, FLNB, RNF214, TNKS2, RS1, FGGY, CYP1A1, NEBL, ADAMTS8, PLXNA3, SHD, IL34, C11orf52, CFAP418, VAV2, CRYBB3, CXCL16, ADRB1, STIM1, VXN, MEAK7,
FNDC11, CLIP2, MAGEA11, FHOD3, ITIH4, OVOL2, PTRH1, ARHGAP4, GALNT16, HCAR1, HBQ1, TCF25, SPG7, OR2AE1, NLRP2, A1BG, PARP10, MAP1B, FCGR2B, SAMD15, LAMA1, DSTYK, HSPB2, DRC4, MCHR1,
SLC38A10, C1QTNF9, PLSCR4, TWF2, ZNF155, PAXX, TACSTD2, CCDC61, NEK9, PRDM14, OR2C1, ZFP57, IRX3, SLC2A6, SLC23A1, HEPACAM, RTL8C, PCCA, MUSTN1, ZSCAN25, KLHL3, SH3TC1, ZNF394, KIF26A, TMEM120B,
MATK, BEGAIN, CIMIP2C, AP3S2, SEZ6, ZFPM1, CRH, SDCBP, ARHGDIG, APOC1, PRSS35, ANXA10, MAGEH1, FOXH1, SLC51A, C8orf76, TNK2, BLID, ZNF789, COTL1, ZNF839, MFAP5, STX1A, RMC1, JPT2,
TMEM89, NME4, LHX3, PDLIM4, LYN, CNPY4, MAGEA8, PIDD1, BCL2L10, HLA-F, CREB3, TWSG1, CIBAR2, NUDT19, GJC3, ZDHHC22, CLDN9, MAP4K1, OPN4, MANSC1, VPS9D1, INO80C, AMN1, TMEM160, HERC3,
TTBK1, CLUL1, BHMT2, IGFLR1, LIX1L, IL4, CASKIN2, TMEM229B, RHBDL1, MSRB2, NUDT15, PRDM7, ETV3, ACADS, CCNP, ACOT6, BCKDHA, RABEPK, GAN, PCIF1, ABR, PGAM2, GDF11, TUSC1, SLC16A9,
CHRNA10, GDF3, MBLAC1, TFAP2C, FCRLA, TCF23, RENBP, GNAT1, SNX22, PPP1R3F, ALDH1L1, CRX, TSNARE1, HDAC7, SLC45A2, RFNG, CMTM2, MINDY1, HTR3A, NAXD, SLC68A1, EEF1AKMT2, APRT, PGF, KLHDC4,
IFT172, C8G, PGBD2, SDR16C5, GALM, DHRS4, MMP21, HERC6, LAT2, NENF, TOGARAM2, KIAA1328, DNAAF2, ITM2C, SNAI2, CFD, ARPC1B, PPP1R16A, UBL7, LTB4R2, KRT71, DLX3, LCLAT1, PNMA5, TSPAN4,
DLL1, HMGN3, CIPC, PLEKHF2, C16orf95, GNAI2, ETHE1, C1QTNF12, CYP2A13, PENK, PLAU, PI4K2A, HPSE, STRN4, HSPA6, REEP2, DDR2, SMG9, VILL, TULP2, SPACA4, KLF7, GPRIN2, LMAN1L, SYT17,
SPOCK1, PGAP2, ARMCX4, RPGRIP1, TNIP2, ANGEL1, HTR3E, ABHD8, PXDC1, OGFOD2, ATP2C2, ZNF778, CAMK2G, PNMA6A, PLEC, TRIM27, PIK3R2, UTF1, PLCXD2, CCN2, ANKRD61, LY6K, SNX4, CFAP46, USP51,
MYH14, ATP8B3, FAS, RAD54L, ANKRD24, ACSBG1, DVL3, VAMP8, SPTBN4, CD180, B3GNT5, THEM5, SLC71A1, LCN12, HOXB3, GGCT, SARDH, ZNF460, RAX2, MC1R, NCK2, CSPG4, MPV17L, CDH23, GPHA2,
NEGR1, COX8C, KANK4, TMEM63A, ZNF696, ELF4, WWC1, CLCN2, ABCD4, IPO5, JMY, ZSCAN21, C12orf56, RFXAP, FOS, GATD1, OR2G2, PPP1R14C, RNFT1, TRIM5, SH3BP5, LRRC47, CIDEC, DEFA5, FBXO16,
DYNC1LI2, PIGM, TEX19, CTSH, PACS2, NCEH1, PRODH2, RIBC1, HIPK4, MORN4, HMCES, ZNF536, TNRC6C, SSTR3, CCDC117, B3GNT6, ABHD14A, CDH18, NOTO, PACSIN3, ACTR1B, LECT2, ZCCHC3, ATG4A, HSPB8,
RETREG1, NES, TMEM198, C20orf202, ACSL6, PRSS1, MUS81, CSKMT, PLD4, OLFM1, ELOVL3, KIAA1191, TOP1MT, RMDN1, SPANXN5, CDK8, SERP2, MOGAT3, FAM20B, SH2D3C, DHDH, LHFPL2, NDUFAF2, MRAS, TLR9,
SLC22A8, DNM1, RNF111, ZNF225, HSPB7, EML2, MOG, ZMYND10, OXCT1, UBE2O, C1QTNF1, OR13J1, KRABD2, CNGA2, SCHIP1, SPINK7, HIP1R, TLN2, GLI4, CALHM6, TACR2, GRIN3B, LRTM2, SIPA1, FAM174A,
INHBC, MYO5A, RABAC1, CCDC13, TGM5, PTPDC1, GLMP, CHRND, CLDN1, GOLGA4, HACL1, TCHHL1, IDS, CDC25C, C1orf159, GARIN4, ATP1A4, NET1, B4GALT3, GH1, MIEN1, PANK4, EHD3, UCP2, CDC14A,
SAMD14, EXOG, AQP3, TEX22, HHIPL1, SLAMF8, MID2, PTPN6, NPY5R, TMEM81, CATSPER2, FOXJ2, NWD2, GSTM4, OR9Q1, TM4SF4, CC2D1B, TK1, NR4A1, TCHH, OSGIN1, ANKRD16, XXYLT1, ATF3, FAM131A,
SERPINA7, PLP1, KCNA1, NT5C, THUMPD1, UNC79, TMEM61, GNRH2, KRT6B, CD164, C5orf24, NEIL3, SLC5A9, CIMIP2B, OR10G7, TFAP2A, SPZ1, SPMIP6, MPG, C20orf141, PAGR1, PPP1R18, OR3A1, C1QL3, GMFG,
NAA80, GPR152, SLIT1, DEF8, MZF1, AQP6, BBS1, ZCCHC14, ANKHD1, USP4, PODXL2, RABL2B, ATP1B4, ARMC6, SH2D7, GRHL2, ANKRD13C, OR52N5, DOCK5, EXOC3L4, PCDHB8, CCDC78, STMN3, DISC1, NID1,
CD27, OAS1, TNIP3, LGALS7B, RNF103, SLC6A17, OVGP1, STARD8, NUCB1, F11R, FST, RHBDD2, ARHGAP25, IDH2, CRK, MAP6D1, MYH7, UBR1, HEATR4, P2RY14, NLRX1, GDF9, RAB9B, SSR4, CADPS,
EIF2D, GIGYF1, ARSA, CHST5, MAVS, PHLDB3, HDGFL2, CDR2L, IL40, AKAP14, SLC38A4, NHS, MYL3, PLCD1, TMEM94, HLA-G, SCAMP3, CCL26, GPC2, GPAA1, NAA16, ARRDC1, INHBA, HOATZ, AICDA,
MUC20, PROSER1, TPPP3, XTBD1, KLK10, TRIOBP, RELL1, STBD1, GALNS, LRRC52, NCKIPSD, AMOTL1, LHX4, MPZL3, LCN8, NRROS, PRAP1, KCNC4, GDE1, STRN, WBP2NL, CAPG, LRP4, PLEKHF1, COQ10A,
MTURN, COL27A1, USP47, TRPM2, PSG9, MLXIPL, TM7SF2, PSME2, DUSP21, PRKCZ, CLPSL2, FAM131C, TMEM44, SERPINE3, HEPACAM2, ACTL7B, SHARPIN, XKR6, MYSM1, E2F4, NPAS1, TMEM106C, NMNAT2, SCRT1, COL4A4,
RNF166, C8orf33, ENO3, TMT1B, ADGRE5, SCNN1A, IGFBP6, SMAD6, ARHGEF37, ZNF655, HID1, NAP1L5, FCMR, TIGD5, GGT6, TNFRSF4, HCFC2, LMTK3, DAPK2, KIAA0319L, ANKDD1A, ETV7, CCDC27, CYTH2, ATAD2,
TUBA3E, SSR1, VASH1, SERINC3, CTNND1, UBE3C, SPOPL, ABCA1, ZFYVE26, SLURP1, TNNI1, PKN3, ANKS3, CLCN7, RAB13, TMEM240, ABCC8, SYNPO2L, NLRP4, PRR12, MUC6, TMEM40, TXLNG, H1-10, ZFHX4,
EGLN3, LIPE, OR10G4, RARG, SH3TC2, SNCG, TRMT2B, HRH1, ADCY8, SLC38A8, KCTD7, ZNF133, TRIM29, DTWD2, FAM177A1, CLDN11, ARL13B, SLC27A3, C4orf46, CACNA1S, PRX, CERKL, TRAF7, OR2T2, GBP1,
MGRN1, OTUB1, CXCL12, OR2T27, PLD2, PNMA8A, FCRL3, PACC1, LRCH3, ADAM12, TNFRSF1B, EPHX1, RCHY1, SIRT7, GNG13, HLA-B, LTF, CHLSN, METTL21C, DHRS3, TMEM31, RNF167, LILRB2, POU6F1, CCDC71,
PFDN4, KRT10, IGFBPL1, NIPAL2, RIGI, ABHD12B, THSD1, PRDM6, FAM174C, GLIS2, SLC35D3, DCXR, GUSB, MLYCD, KIAA1614, CPEB3, PAX4, MIB1, SLCO3A1, HSD11B2, KIAA1143, ZDHHC19, PATL1, RIMKLB, CPNE7,
TTC24, SNX18, SPATA33, PITPNM1, KCNJ6, DMTN, EBI3, SLC66A2, SPAG8, SEPTIN9, JCAD, CASTOR2, APEH, TRIM23, INSYN1, GLS2, PCDHB4, NACC1, WDR86, SLC9D1, LCT, ZNF396, EEF2K, KREMEN2, MFSD12,
ZNF467, PADI2, JUN, SLMAP, CES3, SPATA25, SRSF5, SCARA3, IL38, LZTFL1, SLC25A34, UPK1A, KIF15, OGG1, SLCO2A1, RASSF4, COL6A2, LIMK1, FAM53C, SNX32, SOX3, CPEB1, FAHD2A, CEP131, RNF138,
WDR88, ADPRH, PRKAR2A, MATCAP1, BSCL2, CXorf66, LEPROT, LRRC43, PDE6C, PAQR4, GPR68, USH1G, SCUBE1, CST3, RBP3, CATSPERG, SLC2A7, ARPIN, RASA3, TBCEL, RGS22, PSD4, IGSF3, HCN3, CEP170B,
OGFR, DNAJC14, ODF2, LIMD2, FBXO27, NUB1, SFMBT1, C8orf82, LTC4S, PTDSS2, WDR44, PDGFA, TP53I3, HES4, LRRC4B, STAB1, SYT12, HRNR, VIL1, CEP43, ATF1, TMEM9B, DUSP22, SMIM5, ARHGDIA,
PRMT2, SIGLEC11, P2RY1, SERPINF2, GPSM3, PTGDR2, PLEKHG4, HHATL, ZFAND5, MTX3, TREML1, ARF3, SPEM2, FAM47A, CXCL14, RHOD, MCC, BTBD8, BOK, TLCD3A, H2BW1, ABCG4, RHOH, SLC19A3, POLL,
PDILT, ZNF652, OR5A1, VOPP1, PYM1, CYP46A1, GSTA4, TRIM55, PROB1, NECAP2, DPYSL4, LCN10, ZNF3, POMGNT1, GATD3, PIP5KL1, LCN6, CDC42SE1, ARMCX1, PIGT, SLC44A3, CEACAM16, AKR7A3, SYNDIG1L, TGIF1,
MAPK1IP1L, BOD1, CDPF1, CTSE, DESI1, TNFSF11, SETD5, HMOX2, ERBB2, SHROOM3, CHAMP1, TASP1, SLC34A3, SLC36A2, FOXL2, ZFP92, DHRS1, SPINK8, GRK2, DYNC1LI1, LRG1, EPM2AIP1, KCNJ10, RXRA, BGN,
PCBD2, STRN3, SELENBP1, S1PR2, CNNM4, H1-1, PRRG4, DFFB, CDH24, ARMCX6, CD59, TMEM18, FEZF2, PTCH2, NRGN, KLC3, FZD1, POLQ, DNAI1, TRPM4, MTRFR, FAM110B, PCSK9, LCN9, FKBP1A,
HTR7, PLA2R1, SFXN5, NMNAT3, LTBP3, C2orf42, PEF1, APBB3, FBN3, OR8D1, FOXR1, RXRG, SOWAHD, TPST2, KBTBD6, MARCHF3, ZSCAN9, CYP1A2, KLHL1, VSTM5, ABHD6, XIRP1, CLDN6, GPR39, IGSF9B,
KRT33A, QRICH1, G6PC2, ACTA1, KISS1, MASP1, ZNF550, FOXS1, RNASET2, ABCA7, THAP8, CALCOCO1, ODAD1, ANKRD23, PIGH, CYP2A6, CHRAC1, AAAS, TMEM165, LETMD1, TRIM14, DZIP1L, GRPR, KCNQ2, MFSD2B,
ARSH, CATSPERQ, GIPC3, OR2T35, CLBA1, NDUFA5, CXCL1, TSHR, EPHA1, FSTL4, TPRG1L, LIPN, DAPP1, KLHL38, ZNF324B, SLC25A10, ZC3H12B, AKAP13, PITPNM2, DCLK3, RHPN1, RELT, KCNJ11, DAZAP2, SLC1A3,
ITGA11, ZIC2, CLEC18B, GNG4, ISOC1, RNF151, STS, PDXK, SZT2, CACNA1G, BMP15, FAIM2, PLXNA1, TMEM69, PRSS33, LRIT3, BST2, PCDHGA4, ZBTB47, LYPD2, FOXC1, SOCS2, GGACT, SH3BP2, ITPRIP,
CES1, SEPTIN12, HCRTR1, BNIP3L, RNF6, SLC60A1, GTF2IRD1, TTC31, OPTC, BGLAP, TBX19, CTDSP2, C10orf88, FASTKD1, OR2F2, SACK1E, APOL2, ADCY4, BLTP2, CAMTA2, RFXANK, DRC5, GCK, ZNF662, BHLHA15,
LAP3, AMIGO2, PLPPR3, THEM6, MMP9, SLC35G1, NSUN5, KIF21B, FATE1, TUBB2B, USP17L13, EPC2, SLC35D1, FZD2, PEBP1, FOXI1, PECR, C14orf93, NUMB, ACTRT1, UCN, BNIPL, PKP1, BACE1, AKT2,
CEP89, SEMA3G, ZNF184, SPEF1, ENTREP3, ZNF136, TAB1, TSLIG3C, ARAF, EPHB3, RPE65, EPHA7, MELTF, MAP3K11, NAPSA, SHFL, ZBTB39, ZP1, MIF4GD, EFEMP2, ZNF185, MAPK15, CNMD, NLN, FCGR3A,
DDB2, XG, ITGA9, TRIM43, MSL2, CCND3, APOA4, TNFRSF14, TFPT, FAM120C, EXT1, ZNF629, ZSCAN2, SMIM2, ZNF281, PSPC1, STOML1, ZNF689, SCGB1D2, ZBTB45, NXPE3, KRT83, TYRO3, SELENOH, CHKB,
MAST4, CLPS, PRODH, DTD2, PSD, VCPKMT, CDKL1, HES7, TYMP, SYTL4, NPTXR, SLC9B2, OPCML, ZCWPW2, MEMO1, TRAPPC10, PTPRF, ECPAS, PCYOX1L, KIF5B, SVIL, PLEKHM1, TTC21A, GGA2, SECTM1,
SLC52A3, KRTAP4-3, TRPV6, PSME3, BAG3, FAM124A, UNK, GNMT, S1PR4, JAML, WDSUB1, OR6T1, YPEL4, HEXIM2, OTX1, SLC16A2, IGSF9, STC1, AREL1, KIF5A, TAAR5, FOXD3, TSPYL2, B3GNT8, DMRT1,
ITPR1, NEU4, GSTO2, FAM162A, RAET1E, TM2D1, DNASE1L1, CUL7, EXO1, RNPEP, TSPAN11, MYDGF, WNT5B, C3orf18, SYNGAP1, SCRT2, KLF6, IGF2BP2, COL4A1, SLC13A3, HNRNPA0, AKR1A1, OR13H1, FKBP1B, S100A4,
BIN1, PM20D2, PROC, KRTAP10-9, NBPF3, TRAPPC14, PRDM16, FAM78A, DNMT3B, KLK4, AFDN, RIMKLA, PROK1, LGALS3BP, AWAT2, MINK1, USP33, SH2D1B, GML, NOXA1, ARC, PALM3, NAPRT, HOXA6, THOP1,
FAAP20, DHRS7, ZACN, KIAA0586, GPR150, CHI3L2, SPMIP3, ECM1, DYNLT4, ST6GALNAC5, STIMATE, BPIFB3, ULBP3, BRI3BP, UCHL1, GPR32, ZMYM6, TEX2, PLEKHN1, GOLGA3, VRTN, ROR2, RRAD, RHBDF1, PIAS4,
GALNT3, MXI1, OTOP2, GUCY2D, CHPF, TMEM179, CRELD1, RASSF7, VTCN1, PPM1J, CLDN25, TMEM182, LGI3, IDNK, ZKSCAN7, TCAF1, HBEGF, CA5A, PKIG, KCNK6, ZDHHC15

Link: https://depmap.org/portal/cell_line/ACH-000280
